Organism: Rattus norvegicus
Source: Gene Ontology annotations
Aspect: biological process
Evidence codes: IBA biological aspect of ancestor; IEA electronic annotation; IEP expression pattern; ISO sequence orthology

Genes annotated directly (13):
- Bdnf (brain-derived neurotrophic factor): acts upstream of or within, ISO | involved in, IBA
- Ctsl (cathepsin L): involved in, IEP PMID:15686940
- Dag1 (dystroglycan 1): involved in, IEP PMID:16228655; IBA
- Fcgr2a (Fc gamma receptor 2A): involved in, IEP PMID:1533683
- LOC134481532 (low affinity immunoglobulin gamma Fc region receptor III): involved in, IEP PMID:1533683
- Myoc (myocilin): involved in, IEP PMID:12838505
- Ngf: involved in, IBA
- Ntf3 (neurotrophin 3): acts upstream of or within, ISO | involved in, IBA
- Ntf4 (neurotrophin 4): involved in, IBA
- Ntrk1 (neurotrophic receptor tyrosine kinase 1): involved in, IEA
- Prx (periaxin): involved in, IEP PMID:8155317
- Scn8a (sodium voltage-gated channel alpha subunit 8): acts upstream of or within, ISO | involved in, IEA
- Sema3f (semaphorin 3F): involved in, IEA; ISO

Genes annotated directly: acts upstream of or within, ISO (12):
- Mnx1 (motor neuron and pancreas homeobox 1)
- Nrtn (neurturin)
- Large1 (LARGE xylosyl- and glucuronyltransferase 1)
- B4galnt1 (beta-1,4-N-acetyl-galactosaminyl transferase 1)
- Scn2a (sodium voltage-gated channel alpha subunit 2)
- Ngfr
- Scn1a (sodium voltage-gated channel alpha subunit 1)
- Ilk (integrin-linked kinase)
- Naglu (N-acetyl-alpha-glucosaminidase)
- Kcnq3 (potassium voltage-gated channel subfamily Q member 3)
- Kcnq2 (potassium voltage-gated channel subfamily Q member 2)
- Afg3l2 (AFG3 like matrix AAA peptidase subunit 2)

Genes annotated directly: involved in, ISO (4):
- Nrp2 (neuropilin 2)
- Dicer1 (dicer 1 ribonuclease III)
- Sema3a (semaphorin 3A)
- Npr2 (natriuretic peptide receptor 2)

Further genes annotated to more specific terms (96):
- Ackr3 (atypical chemokine receptor 3)
- Adarb1 (adenosine deaminase, RNA-specific, B1)
- Ark2c (arkadia (RNF111) C-terminal like ring finger ubiquitin ligase 2C)
- Atoh7 (atonal bHLH transcription factor 7)
- Atp8b1 (ATPase phospholipid transporting 8B1)
- C3 (complement C3)
- Cacna1b (calcium voltage-gated channel subunit alpha1 B)
- Cacna1c (calcium voltage-gated channel subunit alpha1 C)
- Cacna1d (calcium voltage-gated channel subunit alpha1 D)
- Chd7 (chromodomain helicase DNA binding protein 7)
- Chrnb2 (cholinergic receptor nicotinic beta 2 subunit)
- Cited2 (Cbp/p300 interacting transactivator with ED-rich tail 2)
- Cngb1 (cyclic nucleotide gated channel subunit beta 1)
- Col25a1 (collagen type XXV alpha 1 chain)
- Ctnnb1 (catenin beta 1)
- Dcc (DCC netrin 1 receptor)
- Dmd (dystrophin)
- Drgx (dorsal root ganglia homeobox)
- Ece1 (endothelin converting enzyme 1)
- Edn1 (endothelin 1)
- Ednra (endothelin receptor type A)
- Egr2 (early growth response 2)
- Epha4 (Eph receptor A4)
- Ephb1 (Eph receptor B1)
- Ephb2 (Eph receptor B2)
- Erbb3 (erb-b2 receptor tyrosine kinase 3)
- Ext1 (exostosin glycosyltransferase 1)
- Fbxo45 (F-box protein 45)
- Fgfr3 (fibroblast growth factor receptor 3)
- Gabra5 (gamma-aminobutyric acid type A receptor subunit alpha 5)
- Gabrb2 (gamma-aminobutyric acid type A receptor subunit beta 2)
- Gabrb3 (gamma-aminobutyric acid type A receptor subunit beta 3)
- Gli3 (GLI family zinc finger 3)
- Hes1 (hes family bHLH transcription factor 1)
- Hes3 (hes family bHLH transcription factor 3)
- Hoxa1 (homeobox A1)
- Hoxa3 (homeobox A3)
- Hoxb1 (homeo box B1)
- Hoxb2 (homeobox B2)
- Hoxb3 (homeo box B3)
- Hoxd3 (homeo box D3)
- Isl1 (ISL LIM homeobox 1)
- Itga4 (integrin subunit alpha 4)
- Kcna1 (potassium voltage-gated channel subfamily A member 1)
- Kcna2 (potassium voltage-gated channel subfamily A member 2)
- Kcna3 (potassium voltage-gated channel subfamily A member 3)
- Kcnc1 (potassium voltage-gated channel subfamily C member 1)
- Kcnc2 (potassium voltage-gated channel subfamily C member 2)
- Kcnc3 (potassium voltage-gated channel subfamily C member 3)
- Kcnc4 (potassium voltage-gated channel subfamily C member 4)
- Kcnj10 (potassium inwardly-rectifying channel, subfamily J, member 10)
- LOC100360522 (ribosomal protein P1-like)
- Lpar1 (lysophosphatidic acid receptor 1)
- Lrig1 (leucine-rich repeats and immunoglobulin-like domains 1)
- Lrig2 (leucine-rich repeats and immunoglobulin-like domains 2)
- Lrit3 (leucine-rich repeat, Ig-like and transmembrane domains 3)
- Mafb (MAF bZIP transcription factor B)
- Nav2 (neuron navigator 2)
- Ndp (norrin cystine knot growth factor NDP)
- Neurog1 (neurogenin 1)
- Nkx2-2 (NK2 homeobox 2)
- Nptx1 (neuronal pentraxin 1)
- Nrp1 (neuropilin 1)
- Pax2 (paired box 2)
- Phox2a (paired-like homeobox 2a)
- Phox2b (paired-like homeobox 2b)
- Plxna1 (plexin A1)
- Plxna3 (plexin A3)
- Plxna4 (plexin A4)
- Pou4f1 (POU class 4 homeobox 1)
- Pou4f3 (POU class 4 homeobox 3)
- Prkcg (protein kinase C, gamma)
- Ret (ret proto-oncogene)
- Rpl24 (ribosomal protein L24)
- Rplp1 (ribosomal protein lateral stalk subunit P1)
- Rtn4 (reticulon 4)
- Sall1 (spalt-like transcription factor 1)
- Scn11a (sodium voltage-gated channel alpha subunit 11)
- Serpine2 (serpin family E member 2)
- Six1 (SIX homeobox 1)
- Six4 (SIX homeobox 4)
- Slc1a3 (solute carrier family 1 member 3)
- Slc24a4 (solute carrier family 24 member 4)
- Slc25a46 (solute carrier family 25, member 46)
- Slc38a8 (solute carrier family 38, member 8)
- Slitrk6 (SLIT and NTRK-like family, member 6)
- Smo (smoothened, frizzled class receptor)
- Sulf1 (sulfatase 1)
- Sulf2 (sulfatase 2)
- Tbx1 (T-box transcription factor 1)
- Tfap2a (transcription factor AP-2 alpha)
- Tifab (TIFA inhibitor)
- Tmem126a (transmembrane protein 126A)
- Unc13a (unc-13 homolog A)
- Unc13b (unc-13 homolog B)
- Vcam1 (vascular cell adhesion molecule 1)

GO term: nerve development
The process whose specific outcome is the progression of a nerve over time, from its formation to the mature structure.
Identifier: GO:0021675
Parent terms: is a animal gross anatomical part developmental process; part of nervous system development
Child terms with annotated genes: cranial nerve development (78); nerve maturation (4); innervation (35)
